Top 500 up genes for SARS-CoV-2 infection in Rhesus macaques at Group 2 dose in PBMCs at 2 DPI from GSE156701
Homo sapiens, Enrichr library COVID-19 Related Gene Sets 2021

Study: GSE156701
Set type: gene sets from coronavirus studies: infection signatures, host interactors and screen hits
Resource: https://maayanlab.cloud/covid19/

Genes (479):
ABCC1, ABCC4, ABHD6, ABI3, ACO1, ACSL4, ADAMTSL4, ADAP2, ADAR, AFF1, AGRN, ALDH3A2, ALDH3B1, ALPK1, ANKFY1, ANKMY2, AP5B1, APOBEC3A, APOBEC3B, APOBEC3C, APOBEC3G, APOBEC3H, APOL2, APOL6, ARHGAP26,
ARHGEF10L, ARHGEF3, ARMCX1, ASPHD2, ATF3, ATL3, ATP13A1, ATXN7, AZI2, AZU1, BAG1, BAHCC1, BAK1, BARD1, BATF2, BATF3, BAZ1A, BCL2L14, BIRC2, BST2, C1QA, C2, C3AR1, CABP5, CACNA1D,
CADM1, CARD16, CASP1, CASP4, CASP5, CCDC71L, CCDC82, CCL22, CCL3L3, CCL8, CCR1, CD164, CD200R1L, CD274, CD300A, CD300E, CD33, CD68, CDHR5, CDK17, CDKN1A, CEBPE, CFLAR, CHD1, CHD7,
CHMP5, CHRNB1, CHRNB2, CHSY1, CIMAP1B, CITED2, CMPK2, CNDP2, CNP, CNTLN, CORO2A, CPEB3, CSF1, CSRNP1, CSTA, CTNNBL1, CTRL, CXCL10, CYBB, CYSLTR1, DAPP1, DCLRE1C, DCUN1D3, DDX3X, DDX60,
DDX60L, DEFB1, DEK, DENND1A, DES, DHRS9, DHX58, DIAPH2, DIP2B, DISC1, DLGAP4, DMAP1, DNAJC7, DNPEP, DOCK4, DOCK7, DPY19L4, DPYSL2, DRAP1, DRD4, DTL, DTX3L, DYNLT1, DYSF, EHBP1L1,
EHD4, EIF2AK2, ELF1, ELF4, EPHB2, EPS8, EPSTI1, ERAP2, ERP29, ESPL1, ETV6, ETV7, EXOC2, EXT1, FABP5, FAM111A, FAM216B, FAM53C, FAM76A, FAM89A, FANCL, FAS, FBXO44, FBXO6, FCGR2B,
FCN1, FGL2, FHAD1, FMR1, FPR3, FUBP1, GANC, GBP1, GBP2, GBP3, GCH1, GIMAP4, GLCE, GLRX, GLS, GM2A, GNB4, GNG10, GPBP1, GPC1, GPR84, GRIPAP1, GSDMD, GTPBP2, HEBP1,
HELZ2, HERC5, HERC6, HES4, HIRA, HK1, HMOX1, HOOK3, HP, HSH2D, IDI1, IDO1, IFI16, IFI27, IFI35, IFI44, IFI44L, IFI6, IFIH1, IFIT1, IFIT1B, IFIT2, IFIT3, IFIT5, IFITM1,
IGFBP4, IL15, IL15RA, IL17RC, IL1RN, IL27, INPP5D, IQSEC2, IRF2BP2, IRF5, IRF7, IRF9, ISG15, ISG20, JAK2, KAT2A, KCNMB1, KHNYN, KIF13A, KIF1A, KLF4, KLF5, KLHDC7B, KMO, KPNB1,
KPTN, LAP3, LDLR, LGALS3BP, LGALS8, LIG1, LIPA, LMO2, LRRK1, LSM2, LTBR, LY6E, LYSMD2, MAD2L1BP, MAD2L2, MAP3K5, MCEE, MDK, ME2, MED10, MED17, MEF2A, MICALL2, MICB, MILR1,
MKNK1, MOB3C, MOCOS, MOV10, MPP1, MPZL1, MR1, MRPL24, MRPL40, MS4A6E, MSRA, MT2A, MTM1, MTRNR2L1, MX1, MX2, MYO7B, N4BP1, NAGK, NAPA, NARS2, NCOA7, NDC80, NFIL3, NKIRAS2,
NLRC5, NMI, NOL3, NT5C2, NUB1, NUCKS1, NUDT16, NUP205, OAS1, OAS2, OAS3, OASL, OGFR, OR52B6, OR52H1, OSGIN1, OSGIN2, P2RY14, P2RY6, PAK3, PAQR8, PARP10, PARP11, PARP12, PARP14,
PARP15, PARP9, PATL1, PCGF5, PCK2, PDE1B, PDE8A, PEAK1, PELI3, PGAM4, PHACTR2, PHF11, PI4K2B, PIK3AP1, PIM2, PKIB, PLA2G4C, PLAC8, PLSCR1, PMAIP1, PML, PNPT1, PODXL, PON2, POR,
PPA1, PPM1J, PPM1K, PPP2R2A, PRKCE, PRPF3, PSMB10, PSMB8, PSME2, PTK2B, PTX3, RAB3GAP1, RAB44, RAB8B, RABGAP1L, RASGEF1B, RBBP6, RBCK1, RBM43, RCBTB1, RERE, RGL1, RHBDF2, RIGI, RIN2,
RIPK1, RIPK2, RIPK3, RNF114, RNF138, RNF19B, ROCK2, ROGDI, RPS6KC1, RSAD2, RSPH9, RTP4, S100P, SAMD4A, SAMD9, SAMD9L, SAMHD1, SBF2, SCAPER, SCARB2, SCIMP, SCIN, SCLT1, SCO2, SDC3,
SEC24D, SEMA4D, SERPING1, SHROOM4, SIGLEC1, SIGLEC14, SIGLEC5, SIK3, SIPA1L1, SLC15A3, SLC18B1, SLC38A5, SLC43A3, SLC47A1, SLCO4C1, SLFN12, SLFN13, SLFN5, SMCHD1, SMPDL3A, SMTNL1, SMU1, SNX10, SNX6, SOCS1,
SP1, SP100, SP110, SP140L, SPATS2L, SPTLC2, SRC, SRGAP2, SRSF11, ST3GAL2, ST3GAL4, STAT1, STAT2, STK38L, STX12, STX17, SYNE2, TANK, TAP1, TDRD7, TFEC, TFG, TICAM1, TLR7, TMEM106A,
TMEM123, TMEM165, TMEM255A, TMEM50A, TMEM53, TMEM60, TMEM62, TNFAIP6, TNFRSF21, TNFSF10, TNFSF13B, TNK2, TOR1B, TOR3A, TRAFD1, TRANK1, TREX1, TRIM14, TRIM21, TRIM22, TRIM25, TRIM26, TRIM38, TRIM5, TRIM56,
TRIM6, TTC39B, TWIST2, TXNRD1, TYMP, UBA7, UBE2L6, UBQLNL, UNC93B1, USP18, USP25, USP42, VAMP5, VCPIP1, VHL, VRK2, VSIG10L, WSB2, XAF1, XPO1, XRN1, ZBP1, ZC3HAV1, ZCCHC2, ZDHHC14,
ZNF267, ZNF281, ZNFX1, ZNG1C
